microRNA set: negative regulation of TORC1 signaling (GO:1904262)
Species: Homo sapiens
Database: miEAA, GO Annotations indirect mature

microRNAs (645):
hsa-miR-210-3p, hsa-miR-3126-3p, hsa-miR-30d-5p, hsa-miR-25-3p, hsa-miR-181d-5p, hsa-miR-6515-5p, hsa-miR-130b-5p, hsa-miR-3158-5p, hsa-miR-6892-5p, hsa-miR-548au-3p, hsa-miR-3685, hsa-miR-6089, hsa-miR-6847-5p, hsa-miR-5190, hsa-miR-584-5p, hsa-miR-640, hsa-miR-3136-3p, hsa-miR-186-5p, hsa-miR-337-3p, hsa-miR-4330, hsa-miR-3928-3p, hsa-miR-5694, hsa-miR-7111-5p, hsa-miR-557, hsa-miR-130a-5p,
hsa-miR-7703, hsa-miR-4447, hsa-miR-6818-3p, hsa-miR-7159-3p, hsa-miR-429, hsa-miR-26a-5p, hsa-miR-6875-3p, hsa-miR-98-5p, hsa-miR-6883-5p, hsa-miR-4276, hsa-miR-502-3p, hsa-miR-30e-5p, hsa-miR-606, hsa-miR-181c-5p, hsa-miR-214-5p, hsa-miR-496, hsa-miR-1910-3p, hsa-miR-1205, hsa-miR-526b-5p, hsa-miR-4697-3p, hsa-miR-501-3p, hsa-miR-567, hsa-miR-4475, hsa-miR-372-5p, hsa-miR-3921,
hsa-miR-6727-3p, hsa-miR-877-3p, hsa-miR-4768-5p, hsa-miR-6808-3p, hsa-miR-4659b-3p, hsa-miR-4499, hsa-miR-4766-3p, hsa-miR-3680-5p, hsa-miR-6504-3p, hsa-miR-1301-3p, hsa-miR-4680-5p, hsa-miR-32-5p, hsa-miR-4514, hsa-miR-4691-5p, hsa-miR-6867-5p, hsa-miR-514a-3p, hsa-miR-133a-3p, hsa-miR-7851-3p, hsa-miR-7160-5p, hsa-miR-30c-5p, hsa-miR-4715-3p, hsa-miR-19a-3p, hsa-miR-6825-5p, hsa-miR-574-5p, hsa-miR-4464,
hsa-miR-6731-5p, hsa-miR-5699-3p, hsa-miR-431-3p, hsa-miR-4457, hsa-miR-4661-3p, hsa-miR-330-5p, hsa-miR-29b-3p, hsa-miR-6809-3p, hsa-miR-6876-5p, hsa-miR-5007-3p, hsa-miR-1245b-3p, hsa-miR-6799-5p, hsa-miR-27b-3p, hsa-miR-622, hsa-miR-6510-5p, hsa-miR-6511a-5p, hsa-miR-4518, hsa-let-7g-5p, hsa-miR-519a-3p, hsa-miR-1207-5p, hsa-miR-106a-3p, hsa-miR-6810-3p, hsa-miR-373-5p, hsa-miR-619-5p, hsa-miR-7847-3p,
hsa-miR-16-5p, hsa-miR-1275, hsa-miR-6856-5p, hsa-miR-6513-3p, hsa-miR-604, hsa-miR-6815-3p, hsa-miR-7850-5p, hsa-miR-4657, hsa-miR-365a-3p, hsa-miR-4767, hsa-miR-4667-3p, hsa-miR-323a-3p, hsa-miR-6840-3p, hsa-let-7f-2-3p, hsa-miR-4262, hsa-miR-1271-5p, hsa-miR-17-5p, hsa-miR-590-3p, hsa-miR-8070, hsa-miR-7158-3p, hsa-miR-6733-5p, hsa-miR-2117, hsa-miR-3064-3p, hsa-miR-7114-5p, hsa-miR-374b-5p,
hsa-miR-4735-3p, hsa-miR-1243, hsa-miR-18b-5p, hsa-miR-6887-5p, hsa-miR-106a-5p, hsa-miR-485-5p, hsa-miR-4669, hsa-miR-1321, hsa-miR-3173-3p, hsa-miR-505-3p, hsa-miR-4297, hsa-miR-4687-5p, hsa-miR-4472, hsa-miR-6736-5p, hsa-miR-765, hsa-miR-30c-1-3p, hsa-miR-6784-5p, hsa-miR-3143, hsa-miR-200b-3p, hsa-miR-4503, hsa-miR-1185-2-3p, hsa-miR-511-5p, hsa-miR-219a-1-3p, hsa-miR-34b-3p, hsa-miR-561-3p,
hsa-miR-374a-5p, hsa-miR-3650, hsa-miR-4664-3p, hsa-miR-6508-5p, hsa-miR-4725-5p, hsa-miR-8067, hsa-miR-4433b-5p, hsa-miR-2053, hsa-miR-4438, hsa-miR-3182, hsa-miR-425-3p, hsa-miR-4721, hsa-miR-4632-3p, hsa-miR-625-5p, hsa-miR-3908, hsa-miR-301a-5p, hsa-miR-4474-3p, hsa-miR-376c-3p, hsa-miR-146b-3p, hsa-miR-4793-3p, hsa-miR-6837-5p, hsa-miR-1262, hsa-miR-378a-5p, hsa-miR-6736-3p, hsa-miR-766-3p,
hsa-miR-548q, hsa-miR-6866-5p, hsa-miR-1279, hsa-miR-6771-5p, hsa-miR-3152-3p, hsa-miR-4748, hsa-miR-3680-3p, hsa-miR-652-3p, hsa-miR-21-5p, hsa-miR-3169, hsa-miR-7155-3p, hsa-miR-4668-3p, hsa-miR-4703-5p, hsa-miR-651-5p, hsa-miR-7113-5p, hsa-miR-5093, hsa-miR-654-3p, hsa-miR-3664-3p, hsa-miR-6869-5p, hsa-miR-6840-5p, hsa-miR-519c-3p, hsa-miR-3609, hsa-miR-4497, hsa-miR-543, hsa-miR-2116-3p,
hsa-miR-3692-3p, hsa-miR-766-5p, hsa-miR-3912-5p, hsa-miR-4660, hsa-miR-26b-5p, hsa-miR-4743-3p, hsa-miR-6797-5p, hsa-miR-7114-3p, hsa-miR-3681-3p, hsa-miR-1238-3p, hsa-miR-100-3p, hsa-miR-101-3p, hsa-miR-32-3p, hsa-miR-1909-3p, hsa-miR-6773-3p, hsa-miR-561-5p, hsa-miR-199b-5p, hsa-miR-4305, hsa-miR-3646, hsa-miR-5196-5p, hsa-miR-8059, hsa-miR-29a-3p, hsa-miR-668-3p, hsa-miR-6788-3p, hsa-miR-8063,
hsa-miR-3144-3p, hsa-miR-1249-5p, hsa-miR-6849-3p, hsa-miR-4455, hsa-miR-1248, hsa-miR-6789-3p, hsa-miR-1184, hsa-miR-5009-3p, hsa-miR-3613-3p, hsa-miR-1827, hsa-miR-6788-5p, hsa-miR-624-3p, hsa-miR-6806-5p, hsa-miR-4768-3p, hsa-miR-1236-3p, hsa-miR-4790-3p, hsa-miR-4454, hsa-miR-4314, hsa-miR-7973, hsa-miR-3148, hsa-miR-7158-5p, hsa-miR-548az-5p, hsa-miR-100-5p, hsa-miR-4478, hsa-miR-1537-5p,
hsa-miR-6785-3p, hsa-miR-4443, hsa-miR-3144-5p, hsa-miR-6798-5p, hsa-miR-6758-5p, hsa-miR-339-5p, hsa-miR-4707-3p, hsa-miR-6128, hsa-miR-6801-3p, hsa-miR-873-5p, hsa-miR-148a-3p, hsa-miR-6086, hsa-miR-6124, hsa-miR-203b-3p, hsa-miR-4732-3p, hsa-miR-4722-3p, hsa-miR-4796-3p, hsa-miR-539-5p, hsa-miR-125b-2-3p, hsa-miR-646, hsa-miR-3942-5p, hsa-miR-758-5p, hsa-miR-5698, hsa-miR-30a-5p, hsa-miR-4735-5p,
hsa-miR-5186, hsa-miR-4642, hsa-miR-6516-3p, hsa-miR-4779, hsa-miR-513b-3p, hsa-miR-4322, hsa-miR-20b-5p, hsa-miR-218-2-3p, hsa-miR-500b-3p, hsa-miR-4257, hsa-miR-6888-3p, hsa-miR-205-5p, hsa-miR-7151-3p, hsa-miR-20a-5p, hsa-miR-6764-3p, hsa-miR-6891-5p, hsa-miR-34a-5p, hsa-miR-5011-5p, hsa-miR-93-5p, hsa-miR-4755-3p, hsa-miR-6505-5p, hsa-miR-1257, hsa-miR-150-5p, hsa-miR-1233-3p, hsa-miR-297,
hsa-miR-4801, hsa-miR-3924, hsa-miR-6809-5p, hsa-miR-6746-5p, hsa-miR-194-5p, hsa-miR-519b-3p, hsa-miR-6873-5p, hsa-miR-491-5p, hsa-miR-3929, hsa-miR-199a-5p, hsa-miR-331-3p, hsa-miR-6833-3p, hsa-miR-3668, hsa-miR-581, hsa-miR-670-3p, hsa-miR-4803, hsa-miR-891a-3p, hsa-miR-572, hsa-miR-4258, hsa-miR-4529-5p, hsa-miR-18a-3p, hsa-miR-6506-5p, hsa-miR-99a-5p, hsa-miR-3616-3p, hsa-miR-363-3p,
hsa-let-7c-5p, hsa-miR-3190-5p, hsa-miR-4712-3p, hsa-miR-215-3p, hsa-miR-449a, hsa-miR-5683, hsa-miR-23a-3p, hsa-miR-6829-5p, hsa-miR-377-3p, hsa-miR-2467-3p, hsa-miR-6739-5p, hsa-miR-5010-5p, hsa-miR-3927-5p, hsa-miR-4701-3p, hsa-miR-33a-3p, hsa-miR-4645-5p, hsa-miR-6810-5p, hsa-miR-548ah-5p, hsa-miR-3133, hsa-miR-134-3p, hsa-miR-223-5p, hsa-miR-154-5p, hsa-miR-548av-3p, hsa-miR-4446-3p, hsa-miR-335-5p,
hsa-miR-4672, hsa-miR-6720-5p, hsa-miR-7108-3p, hsa-miR-3654, hsa-miR-296-3p, hsa-miR-202-5p, hsa-miR-6817-3p, hsa-miR-6870-5p, hsa-miR-1266-5p, hsa-miR-4747-3p, hsa-miR-4487, hsa-miR-5580-5p, hsa-miR-548g-3p, hsa-miR-29c-3p, hsa-miR-4458, hsa-miR-223-3p, hsa-miR-384, hsa-miR-4725-3p, hsa-miR-367-3p, hsa-miR-7159-5p, hsa-miR-3671, hsa-miR-28-5p, hsa-miR-5692a, hsa-miR-1277-5p, hsa-miR-4269,
hsa-miR-1825, hsa-miR-423-3p, hsa-miR-30b-5p, hsa-miR-3141, hsa-let-7b-5p, hsa-miR-650, hsa-miR-4665-5p, hsa-miR-3660, hsa-miR-875-3p, hsa-miR-130b-3p, hsa-miR-3191-3p, hsa-miR-4270, hsa-miR-193b-3p, hsa-miR-6871-3p, hsa-miR-4286, hsa-miR-409-3p, hsa-miR-26a-1-3p, hsa-miR-4761-3p, hsa-miR-329-5p, hsa-miR-4716-3p, hsa-miR-138-5p, hsa-miR-519d-3p, hsa-miR-4436b-5p, hsa-miR-376a-3p, hsa-miR-6768-5p,
hsa-miR-5697, hsa-miR-5191, hsa-miR-3942-3p, hsa-miR-5197-5p, hsa-miR-6734-5p, hsa-miR-4635, hsa-miR-6792-5p, hsa-miR-665, hsa-miR-3915, hsa-miR-377-5p, hsa-miR-4491, hsa-miR-940, hsa-miR-4778-3p, hsa-miR-6878-5p, hsa-miR-639, hsa-miR-4281, hsa-miR-3153, hsa-miR-1305, hsa-miR-4441, hsa-miR-92a-3p, hsa-miR-6779-3p, hsa-miR-592, hsa-miR-4537, hsa-miR-6828-5p, hsa-miR-6830-5p,
hsa-miR-205-3p, hsa-miR-6808-5p, hsa-miR-5680, hsa-miR-6509-3p, hsa-miR-3688-5p, hsa-miR-4500, hsa-miR-146a-3p, hsa-miR-8485, hsa-let-7a-5p, hsa-miR-335-3p, hsa-miR-4763-3p, hsa-miR-6873-3p, hsa-miR-6872-3p, hsa-miR-216a-3p, hsa-miR-301b-5p, hsa-miR-3139, hsa-miR-182-5p, hsa-miR-204-3p, hsa-miR-4747-5p, hsa-miR-6732-5p, hsa-miR-6795-5p, hsa-miR-8068, hsa-miR-6785-5p, hsa-miR-6821-3p, hsa-miR-4422,
hsa-miR-6834-5p, hsa-miR-365b-3p, hsa-miR-6893-5p, hsa-miR-4796-5p, hsa-miR-203a-3p, hsa-miR-7-5p, hsa-miR-5100, hsa-miR-375-3p, hsa-miR-4673, hsa-miR-4519, hsa-miR-23c, hsa-miR-8084, hsa-miR-6729-3p, hsa-miR-5589-3p, hsa-miR-708-5p, hsa-miR-4728-5p, hsa-miR-580-5p, hsa-miR-644a, hsa-miR-4731-3p, hsa-miR-4266, hsa-miR-484, hsa-miR-507, hsa-miR-4533, hsa-miR-676-5p, hsa-miR-888-3p,
hsa-miR-34c-5p, hsa-miR-6890-3p, hsa-miR-19b-3p, hsa-miR-1180-3p, hsa-miR-4685-5p, hsa-miR-6750-5p, hsa-miR-3065-5p, hsa-miR-23b-3p, hsa-miR-3202, hsa-miR-450b-5p, hsa-miR-6856-3p, hsa-miR-4722-5p, hsa-miR-6794-5p, hsa-miR-219a-2-3p, hsa-miR-371a-5p, hsa-miR-483-3p, hsa-miR-5092, hsa-miR-4317, hsa-miR-3976, hsa-miR-3907, hsa-miR-6749-3p, hsa-miR-200c-3p, hsa-let-7i-5p, hsa-miR-6783-5p, hsa-miR-4756-5p,
hsa-miR-548t-5p, hsa-miR-7852-3p, hsa-miR-4482-3p, hsa-miR-6722-3p, hsa-miR-6895-3p, hsa-miR-1225-3p, hsa-miR-145-5p, hsa-miR-526b-3p, hsa-miR-569, hsa-miR-1306-5p, hsa-miR-1288-5p, hsa-miR-655-3p, hsa-miR-376b-3p, hsa-miR-4739, hsa-miR-8085, hsa-miR-26a-2-3p, hsa-miR-4695-5p, hsa-miR-3657, hsa-miR-4525, hsa-miR-4668-5p, hsa-miR-877-5p, hsa-miR-374c-5p, hsa-miR-3614-5p, hsa-miR-5682, hsa-miR-1185-1-3p,
hsa-miR-30c-2-3p, hsa-miR-1237-3p, hsa-miR-576-3p, hsa-miR-186-3p, hsa-miR-6721-5p, hsa-miR-342-3p, hsa-miR-1226-5p, hsa-miR-4652-5p, hsa-miR-6824-3p, hsa-miR-27a-3p, hsa-miR-4646-5p, hsa-miR-499b-5p, hsa-miR-4296, hsa-miR-4523, hsa-miR-6760-5p, hsa-miR-24-3p, hsa-miR-5047, hsa-miR-6884-5p, hsa-miR-106b-5p, hsa-miR-3943, hsa-miR-5587-5p, hsa-miR-518c-5p, hsa-miR-6822-5p, hsa-miR-4692, hsa-miR-1250-3p,
hsa-miR-181a-5p, hsa-miR-101-5p, hsa-miR-9500, hsa-miR-143-5p, hsa-miR-18a-5p, hsa-miR-4271, hsa-miR-6845-3p, hsa-miR-6759-3p, hsa-miR-31-5p, hsa-miR-432-5p, hsa-miR-5581-5p, hsa-miR-490-3p, hsa-miR-3159, hsa-miR-149-3p, hsa-miR-125a-3p, hsa-miR-129-5p, hsa-miR-4710, hsa-miR-96-5p, hsa-miR-4659a-3p, hsa-miR-421, hsa-miR-593-3p, hsa-miR-5584-5p, hsa-miR-219b-3p, hsa-miR-1299, hsa-miR-4421,
hsa-miR-548e-5p, hsa-miR-8079, hsa-miR-371b-5p, hsa-miR-651-3p, hsa-miR-17-3p, hsa-miR-302f, hsa-miR-1245a, hsa-let-7e-5p, hsa-miR-6857-3p, hsa-miR-326, hsa-miR-4649-3p, hsa-miR-4653-5p, hsa-miR-3187-3p, hsa-miR-6780b-5p, hsa-miR-138-2-3p, hsa-miR-7160-3p, hsa-miR-1288-3p, hsa-miR-4526, hsa-miR-92b-3p, hsa-miR-6792-3p, hsa-miR-6752-3p, hsa-miR-152-3p, hsa-miR-199a-3p, hsa-miR-191-5p, hsa-miR-4775,
hsa-miR-4530, hsa-miR-508-5p, hsa-miR-501-5p, hsa-miR-6804-5p, hsa-miR-449b-5p, hsa-miR-33a-5p, hsa-let-7d-5p, hsa-miR-128-3p, hsa-miR-6730-5p, hsa-miR-6715b-5p, hsa-miR-148b-3p, hsa-miR-133b, hsa-miR-218-5p, hsa-miR-3192-5p, hsa-miR-6790-3p, hsa-miR-431-5p, hsa-miR-6754-5p, hsa-miR-4723-5p, hsa-let-7f-5p, hsa-miR-1303, hsa-miR-873-3p, hsa-miR-3191-5p, hsa-miR-5195-3p, hsa-miR-1296-3p, hsa-miR-519d-5p,
hsa-miR-6077, hsa-miR-6868-3p, hsa-miR-4789-3p, hsa-miR-1180-5p, hsa-miR-6500-3p, hsa-miR-7110-3p, hsa-miR-616-5p, hsa-miR-6801-5p, hsa-miR-607, hsa-miR-6512-3p, hsa-miR-4265, hsa-miR-3612, hsa-miR-4753-3p, hsa-miR-4476, hsa-miR-4471, hsa-miR-615-3p, hsa-miR-513a-5p, hsa-miR-181b-5p, hsa-miR-3145-5p, hsa-miR-190a-3p
